compound eye photoreceptor fate commitment
Drosophila melanogaster, Gene Ontology annotations

The process in which the developmental fate of a cell becomes restricted such that it will develop into a compound eye photoreceptor cell. A photoreceptor cell is a cell that responds to incident electromagnetic radiation. Different classes of photoreceptor have different spectral sensitivities and express different photosensitive pigments.

Identifier: GO:0001752
Parent terms: is a eye photoreceptor cell fate commitment; part of compound eye photoreceptor cell differentiation
Child terms with annotated genes: R8 cell fate commitment (26); R1/R6 cell fate commitment (2); R2/R5 cell fate commitment (1); R3/R4 cell fate commitment (12); R7 cell fate commitment (25)
Aspect: biological process
Evidence codes: IGI genetic interaction; IMP mutant phenotype

Genes annotated directly (13):
- ast (asteroid): involved in, IMP PMID:9644838
- Blimp-1 (Blimp-1): involved in, IMP PMID:36960411
- br (broad): involved in, IMP PMID:11092806
- EcR (Ecdysone receptor): involved in, IMP PMID:36960411
- elB (elbow B): involved in, IGI with noc PMID:24625735
- gl (glass): involved in, IMP PMID:2770860
- Hr3 (Hormone receptor 3): involved in, IMP PMID:36960411
- hth (homothorax): involved in, IMP PMID:14636555
- msi (musashi): involved in, IMP PMID:10495274
- noc (no ocelli): involved in, IGI with elB PMID:24625735
- rho (rhomboid): involved in, IGI with ru PMID:10887159
- rin (rasputin): involved in, IMP PMID:10725247
- ru (roughoid): involved in, IGI with rho PMID:10887159

Shown not to apply (1):
- Ire1 (Inositol-requiring enzyme-1): involved in, IMP PMID:24183663

Further genes annotated to more specific terms (61):
- 14-3-3epsilon (14-3-3epsilon)
- 14-3-3zeta (14-3-3zeta)
- Actbeta (Activin-beta)
- amon (amontillado)
- aop (anterior open)
- ato (atonal)
- bdg (bedraggled)
- boss (bride of sevenless)
- Cbl (Cbl proto-oncogene)
- Cka (Connector of kinase to AP-1)
- cnk (connector enhancer of ksr)
- csw (corkscrew)
- daw (dawdle)
- dos (daughter of sevenless)
- dpn (deadpan)
- dpp (decapentaplegic)
- drk (downstream of receptor kinase)
- Dsor1 (Downstream of raf1)
- Fur2 (Furin 2)
- fz (frizzled)
- gbb (glass bottom boat)
- grh (grainy head)
- hpo (hippo)
- Jra (Jun-related antigen)
- kay (kayak)
- kibra (kibra)
- klg (klingon)
- ksr (kinase suppressor of ras)
- l(2)gl (lethal (2) giant larvae)
- lola (longitudinals lacking)
- Mad (Mothers against dpp)
- melt (melted)
- Mer (Merlin)
- mts (microtubule star)
- myo (myoglianin)
- nej (nejire)
- PDZ-GEF (PDZ domain-containing guanine nucleotide exchange factor)
- Pez (Pez)
- phyl (phyllopod)
- pnt (pointed)
- pros (prospero)
- put (punt)
- Raf (Raf oncogene)
- Rala (Ras-like protein A)
- Rap1 (Rap1 GTPase)
- Ras85D (Ras oncogene at 85D)
- rl (rolled)
- ro (rough)
- sav (salvador)
- scrib (scribble)
- sev (sevenless)
- sina (seven in absentia)
- Smox (Smad on X)
- Sos (Son of sevenless)
- spg (sponge)
- svp (seven up)
- Tao (Tao)
- tkv (thickveins)
- tld (tolloid)
- ttk (tramtrack)
- wts (warts)
